Organism: Homo sapiens
Source: ChEA3 tissue library, other lower GI
Content: genes co-expressed with the factor in samples of this tissue

Co-expressed genes (300):
RUSC2, CAVIN1, ARHGAP23, DCHS1, MRC2, PXDN, ADGRA2, ANGPTL2, FSCN1, BGN, PLXNA1, MMP2, SLC16A2, MFAP4, ARSI, LRP1, NCOR2, SCARF2, ACTN1, COL5A1, CLIP2, C1orf198, MTSS2, ADAM19, MMP14,
ARHGEF40, SH3PXD2A, COL1A1, DKK3, PPP1R18, MEGF8, SLC12A4, MXRA5, NFIX, FAM43A, ABL1, BMERB1, NCS1, COLGALT1, CTIF, COL6A1, SKI, TNS1, NDST1, IQSEC1, TIMP2, TTYH3, FGFR1, LOXL2, GLIS2,
PTGFRN, MAP4, HTRA1, HCFC1, GLI2, TGFBI, THBS2, BCL9L, ZYX, VCL, GNA12, DBN1, OLFML2A, EHD2, PRELP, ARHGEF2, RAI1, SYNC, COL6A2, CLIP3, FILIP1L, KLHL38, TGFB1, PIP5K1C, CAND2,
COL4A2, WBP1L, DIP2C, EHD3, CRTC3, GRIN2D, VAT1L, ADAMTS2, PDGFRB, AFAP1, GLI3, CBX6, MEIS3P2, LOXL1, FADS2, MSRB3, SELENON, GPC1, CD99L2, GREM1, EMILIN1, TEAD3, HSPG2, C14orf132, SH3PXD2B,
MARVELD1, FKBP10, AEBP1, EPB41L1, SSC5D, TRAM2, CACNA1H, PI4K2A, ADAMTS7, AXL, RASA3, LLGL1, KLHL29, MYH9, MAP7D1, DUSP7, HS3ST3A1, MLLT1, FKBP9, ANXA6, TLN1, CD276, CIC, TP53I11, MPZL1,
DAG1, CLMP, PLPPR2, ZBTB4, CYGB, EFEMP2, LTBP3, FTL, SERPINH1, REEP2, FBLN5, ARHGAP24, PIK3R2, MRGPRF, RP11-195F19.29, WIZ, PRRC2A, NID2, MEF2D, LBH, MEIS3, JCAD, ZMIZ1, ASAP1, FLNC,
PCDHGA12, ITGB5, EXT1, RAPGEF1, SLC1A5, ALKBH5, GPR176, COL14A1, ZNF362, SEPTIN9, FBXL7, RBM15B, NIPAL4, ZFAND3, KIRREL1, PLPPR3, SULF1, TMEM119, TFE3, PCDHGB7, COL16A1, LAMB2, PLAU, KIF3C, INSYN2B,
DVL3, CRTAP, SAMD14, TRIM8, IRAG1, GDF1, SLC6A9, MFAP2, SYPL2, ATP8B2, LOX, XXYLT1, EPAS1, RASD2, UBE2R2, BACE1, ABCC1, RAB32, TCF7L1, ITPRIP, DVL2, GPSM1, FAM131B, TPM2, PARVA,
PACS1, ZCCHC24, ASIC1, LAMP1, COL12A1, ECE1, RP11-989E6.13, CACNG7, SV2A, TNRC18, F2R, GRINA, LTBP2, WWC3, COL6A3, CILP2, TCF3, ARHGAP31, TAGLN, GPNMB, PIEZO1, CSRP1, SCARA3, COL1A2, FAM114A1,
PALM2AKAP2, MYL9, SNPH, CAV1, KCNMA1, PDPN, CACNA1C, NTF4, SLC41A1, VAX2, ZNF618, MICALL1, RP11-730A19.9, HIC1, NAV1, PLBD2, ITGA11, MYADM, RIN3, BMP1, FOXK1, TBC1D20, RP11-310H4.6, TPP1, FHL2,
MXRA8, SLC43A3, COL8A2, PTPRS, MXRA7, RAB11FIP5, SETD1B, DENND2A, PHB1P21, AKAP12, DPYSL2, ARHGEF17, SEC16A, HTR1B, AHDC1, GIPC3, LYNX1, MYH10, SLC22A17, CIZ1, DOCK6, CTSK, SQSTM1, TM9SF4, ULK1,
GAS7, PBXIP1, PCGF2, CGB7, DNM1, KANK2, ALDH1L2, NXN, ABCA2, QSOX1, CSF1, AGPAT1, GUCA1A, ATF4, ITGA5, HEG1, CDH4, AHRR, CCDC80, KCTD10, PCDHGC3, SGCE, IP6K1, KDM6B, PHF2

Transcription factor: ZNF469 (zinc finger protein 469)
